Organism: Homo sapiens
Source: SMPDB, Enrichment Map gene sets

Genes (8):
- AKR1B1 (aldo-keto reductase family 1 member B)
- CBR1 (carbonyl reductase 1)
- DHFR (dihydrofolate reductase)
- GCH1 (GTP cyclohydrolase 1)
- GCHFR (GTP cyclohydrolase I feedback regulator)
- PTS (6-pyruvoyltetrahydropterin synthase)
- QDPR (quinoid dihydropteridine reductase)
- SPR (sepiapterin reductase)

Pathway: DOPA-Responsive Dystonia
Identifier: SMP0000486
